Term: intrahepatic cholestasis of pregnancy
Species: Homo sapiens
Database: DISEASES (Jensen lab), knowledge channel; confidence from 1 to 5
Description: An intrahepatic cholestasis characterized by reversible cholestasis typically occurring in the second or third trimester of pregnancy, elevated serum aminotransferases and bile acid level and resolution of symptoms by 2 to 3 weeks after delivery.
Identifier: DOID:0070227
Synonyms: cholestasis of pregnancy; familial intrahepatic cholestasis of pregnancy; familial recurrent intrahepatic cholestasis of pregnancy; gravidic intrahepatic cholestasis; ICP; obstetric cholestasis
Parent terms: is a intrahepatic cholestasis; is a Pregnancy Complications

Genes annotated directly: confidence 5, MedlinePlus (5):
- ABCB11 (ATP binding cassette subfamily B member 11)
- ABCB4 (ATP binding cassette subfamily B member 4)
- ABCC2 (ATP binding cassette subfamily C member 2)
- ATP8B1 (ATPase phospholipid transporting 8B1)
- NR1H4 (nuclear receptor subfamily 1 group H member 4)
